inositol tetrakisphosphate kinase activity
Homo sapiens, Gene Ontology annotations

Catalysis of the reaction: inositol tetrakisphosphate + ATP = inositol pentakisphosphate + ADP.

Identifier: GO:0051765
Parent terms: is a phosphotransferase activity, alcohol group as acceptor; is a inositol phosphate kinase activity
Child terms with annotated genes: inositol-1,4,5,6-tetrakisphosphate 3-kinase activity (1); inositol-1,3,4,5-tetrakisphosphate 6-kinase activity (2); inositol-3,4,5,6-tetrakisphosphate 1-kinase activity (1); inositol-1,3,4,6-tetrakisphosphate 5-kinase activity (1)
Aspect: molecular function
Evidence codes: IBA biological aspect of ancestor

Genes annotated directly (1):
- IPMK (inositol polyphosphate multikinase): enables, IBA

Further genes annotated to more specific terms (1):
ITPK1
